Organism: Caenorhabditis elegans
Source: Gene Ontology annotations
Aspect: cellular component
Evidence codes: IEA electronic annotation

Genes annotated directly: part of, IEA (4):
vha-1, vha-2, vha-4, Y82E9BR.3

Further genes annotated to more specific terms (8):
C46G7.1, F49C12.12, vha-17, unc-32, vha-6, vha-5, vha-7, vha-16

GO term: proton-transporting two-sector ATPase complex, proton-transporting domain
A protein complex that forms part of a proton-transporting two-sector ATPase complex and carries out proton transport across a membrane. The proton-transporting domain (F0, V0, or A0) includes integral and peripheral membrane proteins.
Identifier: GO:0033177
Parent terms: is a membrane protein complex; part of proton-transporting two-sector ATPase complex
Child terms with annotated genes: proton-transporting V-type ATPase, V0 domain (10)
